# cellular response to nutrient

Organism: Bos taurus
Source: Gene Ontology annotations
Aspect: biological process
Evidence codes: IEA electronic annotation; ISS sequence or structural similarity

Any process that results in a change in state or activity of a cell (in terms of movement, secretion, enzyme production, gene expression, etc.) as a result of a nutrient stimulus.

Genes annotated directly (1):
- CDKN2B (cyclin dependent kinase inhibitor 2B): involved in, ISS

Genes annotated directly: involved in, IEA (4):
- PDK2 (pyruvate dehydrogenase kinase 2)
- MTOR (mechanistic target of rapamycin kinase)
- RPS6KB1 (ribosomal protein S6 kinase B1)
- PLD1 (phospholipase D1)

Further genes annotated to more specific terms (13):
A0AAF6ZDH4, CDON, CYP27B1, FOLR1, KAT2B, MAT2A, MLXIPL, NCOA1, NCOA3, OGT, POSTN, SAMTOR, VDR

Identifier: GO:0031670
Parent terms: is a response to nutrient; is a cellular response to nutrient levels; is a cellular response to chemical stimulus
Child terms with annotated genes: carbon catabolite regulation of transcription (4); cellular response to methionine (3); cellular response to vitamin (7)
